# ARID5B (AT-rich interaction domain 5B)

Organism: Homo sapiens
Source: ChEA3 tissue library, muscle
Content: genes co-expressed with the factor in samples of this tissue

Co-expressed genes (300):
SRGAP1, AL138479.3, CTD-2062F14.2, GLIS3, FOXP1, CPEB1, LITAF, RP11-324H7.1, ARHGEF26, SIX3, NABP1, SLC30A7, CASP4, IRAK3, MIER1, PRDM14, OR52J1P, CTD-2036J7.1, KAT7, SPACA1, FSCN3, RP11-107P7.2, MTND6P15, VN1R31P, FDPSP3,
PRRT2, CU104787.1, RP11-123C21.2, CTC-527H23.1, KATNBL1P1, FGF8, IL1RN, MTCO3P23, AQP9, MTCYBP23, MTND3P12, STEAP2, MTND5P32, RP11-925D8.3, PHLDB2, GPR84, TMEM144, ZNHIT1, ACOD1, GK, RP11-691N7.6, RP11-536C10.21, TRAF3IP2, SLAMF1, PROK2,
RPL7P9, H3P36, LDLRAD2, VN1R36P, NAMPT, RP3-499B10.3, ADGRE1, VMP1, ITGB8, EOGT, BIRC7, AL031601.5, BCL2A1, OR4C16, MTND6P9, IL1R1, ANK3, SPATA13, OR6C71P, THBS1, RP11-470B22.1, RPL21P23, RP11-118H4.3, OR5M12P, ZNF397,
BEST1, GPR141, PTAFR, CTRL, OR7E162P, RP11-180I4.1, FOSL2, CRISPLD2, MXD1, PLSCR2, MAP3K8, CLEC5A, FCF1P5, OR6C75, CTC-312O10.2, STPG1, H4C3, TNFAIP8, RP11-354K4.1, MTND6P11, H4C15, TNFSF8, NKAIN4, RP11-473O4.1, NEUROD1,
MTCO2P5, RP11-484L7.1, RP11-864N7.1, ZNF462, TNFSF14, RBMS1P1, RP11-274J7.3, CEACAM3, ARL5AP2, GCNT4, CHD1, CSAG1, SDCBPP1, RP11-3K24.3, AC009313.2, CCNG1P1, ADAMTS4, RP11-603B24.6, TNFAIP3, MCTP2, HNRNPA1P40, TTPAL, RP13-93L13.2, RRAGC, RP11-3K24.2,
RP11-712L6.8, SNTB2, RPS28, RP5-994D16.11, CAPN12, AC005752.10, CSAG3, RAB27A, ZNF688, RP5-928E24.4, CD44, TLR1, RNF175, DPP6, NMD3, FABP5P4, LCMT2, CMB9-22P13.1, PTTG1P1, STOM, RP11-762H8.2, SIGLEC5, GTSF1, MTND2P7, AC138517.6,
AC016549.1, AP000619.5, SLC24A1, OR4G11P, RP11-74D7.1, FPR2, CD37, PIM1, PTPN2, RP1-179N16.3, SPATA1, RHD, NCOA7, EID3, HDC, SLED1, FGF7, OR6C76, BRD7P4, GEMIN6, RP11-814E24.1, PLEK, ANKRD42, CLEC4D, PP2D1,
EEF1A1P31, RPSAP48, RP3-415N12.1, CUX2P1, RP11-318G8.2, MARK2P5, SPIDR, OR7E41P, RASA2, RP1-190J20.2, CNNM2, OR14C36, RP11-157L3.11, SLC60A2P1, ABCA1, RP11-536C10.14, GCH1, C5orf58, STXBP3, BLOC1S3, ELL2, LCP2, RP11-419N10.6, SPATA17, NLRP3,
OR4A3P, OR5F1, FCAR, LRG1, MED28P6, DCD, AHI1, BACH1, RP11-235G24.2, SLC30A4, HMGB3P5, MRNIP, TGIF1, ZP3, TMEM130, C5AR1, RP11-99A14.1, OR4P4, RPS14P4, MSR1, AC079753.4, PAN3, ATP5F1EP1, IL18R1, OR5BC1P,
CA13, RP11-272L13.4, CDH19, RPS12P24, RP11-483E23.3, AC012513.4, OR11G1P, SPATA20P1, BIRC3, RIT1, PUS3, PIGB, OMG, EIF4EP1, MTND5P2, CMTM7, CCNH, CST12P, RP11-420A21.1, CNTLN, OR7E103P, NFKB1, KLRC1, EXPH5, RP4-753D5.3,
RP11-801G16.2, MAFF, RP1-130L23.1, AK3P5, SHH, B3GNTL1P1, LILRB3, BMS1P19, RPL23AP66, NFIL3, SUMO2P8, KDSR, PRXL2C, AC005477.1, HRH1, BICC1, CC2D2A, RP11-358L22.2, CD72, NHS, AC005086.1, RP11-529A4.9, WTAP, OSMR, LYST,
LIPN, MIXL1, RGS16, RP11-122C5.2, RP11-85L21.5, APOBEC3AP1, MMAB, SHOC1, SLC41A2, ABC7-481722F1.1, RP1-136J15.1, MCEMP1, IL6ST, IFNK, RP11-506B6.5, CTD-3093B17.2, OR6C64P, TMOD3, TTC39C, CARD6, NCKAP1L, PLD5, NEFMP1, RP11-265D19.7, RP11-486B10.4
